Set: REACTOME_CHOLESTEROL_BIOSYNTHESIS_VIA_DESMOSTEROL_BLOCH_PATHWAY
Species: Homo sapiens
Database: MSigDB 2026.2.Hs, Reactome pathways
Description: Cholesterol biosynthesis via desmosterol (Bloch pathway)
Exact source: R-HSA-6807047

Members (10):
- CYP51A1 (cytochrome P450 family 51 subfamily A member 1)
- LBR (lamin B receptor)
- DHCR24 (24-dehydrocholesterol reductase)
- EBP (EBP cholestenol delta-isomerase)
- MSMO1 (methylsterol monooxygenase 1)
- DHCR7 (7-dehydrocholesterol reductase)
- SC5D (sterol-C5-desaturase)
- NSDHL (NAD(P) dependent 3-beta-hydroxysteroid dehydrogenase NSDHL)
- TM7SF2 (transmembrane 7 superfamily member 2)
- HSD17B7 (hydroxysteroid 17-beta dehydrogenase 7)
